Disease: congenital bile acid synthesis defect 4
Species: Xenopus tropicalis
Database: Alliance of Genome Resources disease annotations
Description: A congenital bile acid synthesis defect characterized by intrahepatic cholestasis, malabsorption of fat and fat-soluble vitamins, decreased serum cholesterol, and increased levels of THCA in bile, serum and urine that has material basis in homozygous mutation in the AMACR gene on chromosome 5p13.
Identifier: DOID:0111068
Synonyms: Cbas4; intrahepatic cholestasis with defective conversion of trihydroxycoprostanic acid to cholic acid; Trihydroxycoprostanic acid in bile
Parent terms: is a congenital bile acid synthesis defect; is a intrahepatic cholestasis; is a peroxisomal disease
Evidence codes: IEA electronic annotation

Associated genes (1):
- amacr (alpha-methylacyl-CoA racemase): implicated via orthology, IEA based on AMACR (Hsa)
